# hsa-miR-548h-5p

Organism: Homo sapiens
Source: DIANA-TarBase v9

Targets supported by PAR-CLIP (2):
- KLHL33 (kelch like family member 33)
- PLAT (plasminogen activator, tissue type)
